microRNA: mmu-miR-7030-5p
Species: Mus musculus
Database: DIANA-TarBase v9

Targets supported by HITS-CLIP (26):
- Pofut2 (protein O-fucosyltransferase 2)
- Trp53inp1 (transformation related protein 53 inducible nuclear protein 1)
- Slirp (SRA stem-loop interacting RNA binding protein)
- Gga1 (golgi associated, gamma adaptin ear containing, ARF binding protein 1)
- Sbno1 (strawberry notch 1)
- Dusp11 (dual specificity phosphatase 11 (RNA/RNP complex 1-interacting))
- Rock1 (Rho-associated coiled-coil containing protein kinase 1)
- Prkar2a (protein kinase, cAMP dependent regulatory, type II alpha)
- Bach2 (BTB and CNC homology, basic leucine zipper transcription factor 2)
- Tspan14 (tetraspanin 14)
- Egln3 (egl-9 family hypoxia-inducible factor 3)
- Cnot10 (CCR4-NOT transcription complex, subunit 10)
- Smarcd2 (SWI/SNF related BAF chromatin remodeling complex subunit D2)
- Rad21 (RAD21 cohesin complex component)
- Ubap2l (ubiquitin-associated protein 2-like)
- Gimap4 (GTPase, IMAP family member 4)
- Zfp598 (zinc finger protein 598)
- Socs1 (suppressor of cytokine signaling 1)
- H13 (histocompatibility 13)
- Prkcq (protein kinase C, theta)
- Gigyf1 (GRB10 interacting GYF protein 1)
- Mcfd2 (multiple coagulation factor deficiency 2)
- Il12rb2 (interleukin 12 receptor, beta 2)
- Rest (RE1-silencing transcription factor)
- Krt17 (keratin 17)
- Cep120 (centrosomal protein 120)
